# Fyco1

Organism: Mus musculus
Source: miEAA, miRTarBase mature

microRNAs (9):
mmu-miR-546, mmu-miR-34a-5p, mmu-miR-449c-5p, mmu-miR-449a-5p, mmu-miR-34c-5p, mmu-miR-34b-5p, mmu-miR-667-3p, mmu-miR-449b, mmu-miR-3069-5p
